Organism: Homo sapiens
Source: Harmonizome dataset TISSUES Curated Tissue Protein Expression Evidence Scores
Set type: tissue
Association: protein-tissue associations by integrating evidence from manual literature curation
Measurement: association by literature curation

Genes (36):
- ALPG (alkaline phosphatase, germ cell)
- BYSL (bystin like)
- CLPTM1 (CLPTM1 regulator of GABA type A receptor forward trafficking)
- CNOT1 (CCR4-NOT transcription complex subunit 1)
- CSF1 (colony stimulating factor 1)
- CTU2 (cytosolic thiouridylase subunit 2)
- CYP11A1 (cytochrome P450 family 11 subfamily A member 1)
- DCTN5 (dynactin subunit 5)
- DEAF1 (DEAF1 transcription factor)
- FAM110A (family with sequence similarity 110 member A)
- FBH1 (F-box DNA helicase 1)
- FBXO31 (F-box protein 31)
- FERMT2 (FERM domain containing kindlin 2)
- FOCAD (focadhesin)
- GMEB1 (glucocorticoid modulatory element binding protein 1)
- HAUS1 (HAUS augmin like complex subunit 1)
- HAUS4 (HAUS augmin like complex subunit 4)
- HIF1A (hypoxia inducible factor 1 subunit alpha)
- HTATSF1 (HIV-1 Tat specific factor 1)
- MAU2 (MAU2 sister chromatid cohesion factor)
- MCM8 (minichromosome maintenance 8 homologous recombination repair factor)
- MICALL1 (MICAL like 1)
- PDGFB (platelet derived growth factor subunit B)
- RADX (RPA1 related single stranded DNA binding protein, X-linked)
- RPLP1 (ribosomal protein lateral stalk subunit P1)
- RTCB (RNA 2',3'-cyclic phosphate and 5'-OH ligase)
- SFT2D1 (SFT2 domain containing 1)
- SHC1 (SHC adaptor protein 1)
- SIGMAR1 (sigma receptor chaperone 1)
- SLC1A5 (solute carrier family 1 member 5)
- SLC23A2 (solute carrier family 23 member 2)
- SLC35A5 (solute carrier family 35 member A5)
- SLC35E2A (solute carrier family 35 member E2A (pseudogene))
- SLC35E2B (solute carrier family 35 member E2B)
- XPO6 (exportin 6)
- ZDHHC24 (zDHHC palmitoyltransferase 24)

Gene list: zygote
Diploid cell resulting from the fusion of male and female gametes at fertilization. (BRENDA Tissue and Enzyme Source Ontology, BTO_0000854)
